Organism: Homo sapiens
Source: Gene Ontology annotations
Aspect: biological process
Evidence codes: IEA electronic annotation; ISS sequence or structural similarity

Genes annotated directly (1):
- SLC4A11 (solute carrier family 4 member 11): involved in, ISS; IEA

Further genes annotated to more specific terms (32):
AHCYL1, AQP1, AQP10, AQP11, AQP12A, AQP12B, AQP2, AQP3, AQP4, AQP5, AQP6, AQP7, AQP7B, AQP8, AQP9, AVP, AVPR2, CFTR, CLDN18, CSF2, EDN1, EDNRB, HAS2, HYAL2, ITPR1,
MIP, NHERF4, PKP1, SLC14A1, SLC26A6, SLC5A1, UPK3A

GO term: fluid transport
The directed movement of substances that are in liquid form in normal living conditions into, out of or within a cell, or between cells, by means of some agent such as a transporter or pore.
Identifier: GO:0042044
Parent terms: is a transport
Child terms with annotated genes: water transport (26); epithelial fluid transport (12)
